Organism: Homo sapiens
Source: miEAA, NPInter mature

microRNAs (13):
- hsa-miR-185-3p
- hsa-miR-199a-5p
- hsa-miR-199b-5p
- hsa-miR-3129-5p
- hsa-miR-34a-3p
- hsa-miR-34c-5p
- hsa-miR-4306
- hsa-miR-449a
- hsa-miR-449b-3p
- hsa-miR-452-3p
- hsa-miR-4644
- hsa-miR-4676-3p
- hsa-miR-892c-3p

microRNA set: MIR4453
